Organism: Homo sapiens
Source: Alliance of Genome Resources disease annotations
Evidence codes: IAGP association of genotype and phenotype

Associated genes (1):
- LDHA (lactate dehydrogenase A): implicated, IAGP

Disease: glycogen storage disease XI
A glycogen storage disease that has material basis in homozygous mutation in the LDHA gene, which encodes lactate dehydrogenase, on chromosome 11p15.
Identifier: DOID:0061286
Synonyms: glycogenosis type XI; GLYCOGEN STORAGE DISEASE DUE TO LACTATE DEHYDROGENASE M-SUBUNIT DEFICIENCY; GSD11; GSD XI; lactate dehydrogenase A deficiency; lactate dehydrogenase deficiency type A
Parent terms: is a autosomal recessive disease; is a glycogen storage disease
